Curated Gene Ontology annotations of one organism
Evidence codes: EXP inferred from experiment

alpha-humulene synthase activity (molecular function, GO:0080017)
- eupE (Alpha-humulene synthase eupE): enables, EXP PMID:30980906

Organism: Phoma sp.
